DGIdb Drug Targets 2026
Organism: Homo sapiens
Source: Harmonizome
Sets of proteins targeted by drugs by data aggregation

COMPOUND 61 [PMID: 36221183]: OTUB1, USP8, USP1
MRS2782: P2RY6
COMPOUND 4F [PMID: 34328319]: MGLL
6-HYDROXY-5,7-DIMETHOXYFLAVONE: PDE4C, PDE4A, PDE4B, PDE4D
MICAFUNGIN: CYP3A4
BIM 23050: SSTR1, SSTR3, SSTR5
COMPOUND 13 [PMID: 23098072]: TLR2
[125I]ACTH-(1-24): MC2R
ANTI-EGFR MONOCLONAL ANTIBODY EMD 55900: EGFR
Z-360: CCKBR
FENFLURAMINE HYDROCHLORIDE: SIGMAR1, HTR1D, HTR2C
HYDROCORTISONE CYPIONATE: NR3C1
SEPHB4-HSA: EFNB2
(S)-3-HYDROXY-3-METHYLGLUTARYL-COA: HMGCS1
BMS-823778: HSD11B1
ANTI-HIF-1ALPHA LNA ANTISENSE OLIGONUCLEOTIDE EZN-2968: HIF1A
ABT-384: HSD11B1
A(9-26)INSL3: RXFP2
Α-CONOTOXIN ARIB: CHRNA7
COMPOUND 10 [PMID: 15482906]: GRM5
BROMOPYROGALLOL RED: RELA
OSIMERTINIB MESYLATE: EGFR
L-798,106: PTGER3
SELECTIVE ESTROGEN RECEPTOR MODULATOR CC-8490: ESR1
[N-ME,DES-SAR]GAL-B2: GALR1, GALR2
KETOTIFEN FUMARATE: HRH1, DRD1, CYP2D6
COMPOUND 3 [PMID: 21310611]: GPR119
[3H]LEU-N/OFQ: OPRL1
NIRIDAZOLE: HSD17B10, CYP1A2
TEIJIN-LEAD_CMP_5: CCR2
